# ZNF80

Organism: Homo sapiens
Source: miEAA, miRTarBase mature

microRNAs (2):
- hsa-miR-186-5p
- hsa-miR-4719
